Gene list: eNOS activation
Species: Homo sapiens
Database: Harmonizome dataset Reactome Pathways 2024
Link: https://reactome.org/PathwayBrowser/#/R-HSA-203615
Set type: pathway
Association: protein-pathway associations from curated pathways
Measurement: association by literature curation

Genes (13):
NMT2, NOS3, CAV1, CALM1, ZDHHC21, DDAH1, CYB5B, NMT1, HSP90AA1, CYGB, AKT1, LYPLA1, SPR
